# adenine deaminase activity

Organism: Pseudomonas aeruginosa PAO1
Source: Gene Ontology annotations
Aspect: molecular function
Evidence codes: IBA biological aspect of ancestor; IDA direct assay; IEA electronic annotation

Catalysis of the reaction: adenine + H+ + H2O = hypoxanthine + NH4+.

Genes annotated directly (1):
- PA0148 (adenosine deaminase): enables, IDA PMID:21710971; IEA; IBA

Identifier: GO:0000034
Parent terms: is a hydrolase activity, acting on carbon-nitrogen (but not peptide) bonds, in cyclic amidines; is a deaminase activity
